Organism: Mus musculus (genes given as human orthologs)
Source: Harmonizome dataset MPO Gene-Phenotype Associations
Set type: phenotype
Association: gene-phenotype associations from phenotyping studies of knockout mice
Measurement: association by various assays depending on phenotype

Genes (7):
PAX1, TCF15, MBTD1, VANGL2, PSEN1, LFNG, UNCX

Gene list: abnormal rib-vertebral column attachment
any anomaly in the in the normal joining of the ribs to the vertebral column (Mammalian Phenotype Ontology, MP_0008149)
Link: http://www.informatics.jax.org/searches/Phat.cgi?id=MP:0008149
